aspartate:glutamate, proton antiporter activity
Mus musculus, Gene Ontology annotations

Enables the transfer of a solute or solutes from one side of a membrane to the other according to the reaction: H+(out) + L-aspartate(in) + L-glutamate(out) = H+(in) + L-aspartate(out) + L-glutamate(in).

Identifier: GO:0000515
Parent terms: is a L-aspartate transmembrane transporter activity; is a L-glutamate:proton antiporter activity
Aspect: molecular function
Evidence codes: IEA electronic annotation; IMP mutant phenotype; ISO sequence orthology; ISS sequence or structural similarity

Genes annotated directly (2):
- Slc25a12 (solute carrier family 25 (mitochondrial carrier, Aralar), member 12): enables, IMP PMID:15987682; IMP (part of malate-aspartate shuttle; occurs in mitochondrial inner membrane) PMID:15987682; IMP (part of malate-aspartate shuttle) PMID:17213189; ISS (occurs in mitochondrial inner membrane); 3 more
- Slc25a13 (solute carrier family 25 (mitochondrial carrier, adenine nucleotide translocator), member 13): enables, ISS (occurs in mitochondrial inner membrane); ISS; ISO; IEA
